Organism: Homo sapiens
Source: Rat Genome Database disease ontology annotations
Evidence codes: EXP inferred from experiment; IAGP association of genotype and phenotype; IEP expression pattern; ISS sequence or structural similarity

Genes annotated directly (58):
- FANCM (FA complementation group M): IAGP from ClinVar PMID:17289582
- LOC129933706: IAGP from ClinVar
- CDKN1B (cyclin dependent kinase inhibitor 1B): IAGP from ClinVar PMID:25741868
- SMAD3 (SMAD family member 3): IAGP PMID:10819637
- GSTT1 (glutathione S-transferase theta 1): IAGP PMID:9834266
- PMS2 (PMS1 homolog 2, mismatch repair system component): EXP from CTD PMID:14756672; IAGP from ClinVar; IAGP from ClinVar PMID:10037723; 99 more
- MRE11 (MRE11 double strand break repair nuclease): IAGP PMID:28218421
- CTNNA1 (catenin alpha 1): IAGP from ClinVar PMID:25741868
- ASTE1 (asteroid structure-specific endonuclease 1): IAGP PMID:28218421
- KCNG3 (potassium voltage-gated channel modifier subfamily G member 3): IAGP from ClinVar PMID:28492532
- EPM2AIP1 (EPM2A interacting protein 1): IAGP from ClinVar PMID:28492532
- EPCAM (epithelial cell adhesion molecule): EXP from CTD PMID:25701956; IAGP from ClinVar; IAGP from ClinVar PMID:14729822; 8 more
- CFTR-AS1 (CFTR antisense RNA 1): IAGP from ClinVar PMID:26467025
- CDH1 (cadherin 1): IAGP from ClinVar
- CA2 (carbonic anhydrase 2): IEP PMID:17855694
- LOC129933696: IAGP from ClinVar PMID:28492532
- SIX3 (SIX homeobox 3): IAGP from ClinVar PMID:28492532
- LOC129936471: IAGP from ClinVar PMID:28492532
- TGFBR2 (transforming growth factor beta receptor 2): EXP from CTD PMID:9590282; IAGP from ClinVar PMID:25741868; IAGP PMID:28218421
- SLC22A9 (solute carrier family 22 member 9): IAGP PMID:28218421
- CD44 (CD44 molecule (IN blood group)): EXP from CTD PMID:28255344
- LOC129933707: IAGP from ClinVar PMID:17576681; IAGP from ClinVar PMID:18269114; IAGP from ClinVar PMID:25741868; 1 more
- CA9 (carbonic anhydrase 9): IEP PMID:17855694
- GSTM1 (glutathione S-transferase mu 1): IAGP PMID:9834266
- EIF2B2 (eukaryotic translation initiation factor 2B subunit beta): IAGP from ClinVar PMID:25741868
- MSH2 (mutS homolog 2): EXP from CTD PMID:12702580; IAGP from ClinVar; IAGP from ClinVar PMID:1; 261 more | onset, IAGP PMID:10404063
- BRCA2 (BRCA2 DNA repair associated): IAGP from ClinVar PMID:25741868
- APC (APC regulator of Wnt signaling pathway): EXP from CTD PMID:7661930
- PMS1 (PMS1 homolog 1, mismatch repair system component): IAGP from ClinVar PMID:25741868; IAGP PMID:8072530
- MLH1 (mutL homolog 1): EXP from CTD PMID:14756672; IAGP from ClinVar; IAGP from ClinVar PMID:08808596; 245 more
- MSH6 (mutS homolog 6): EXP from CTD PMID:11586295; IAGP from ClinVar; IAGP from ClinVar PMID:10348829; 153 more
- TCF4 (transcription factor 4): IAGP PMID:28218421
- SMAD2 (SMAD family member 2): IAGP PMID:10819637
- DOK7 (docking protein 7): IAGP from ClinVar PMID:22661499
- MARCKS (myristoylated alanine rich protein kinase C substrate): IAGP PMID:28218421
- SMAD4 (SMAD family member 4): IAGP PMID:10819637
- CHEK2 (checkpoint kinase 2): IAGP from ClinVar PMID:12049740; IAGP from ClinVar PMID:12499371; IAGP from ClinVar PMID:12533788; 8 more
- LOC129933695: IAGP from ClinVar PMID:14871915
- CA12 (carbonic anhydrase 12): IEP PMID:17855694
- RNASEL (ribonuclease L): onset, IAGP PMID:16054567
- TPP1 (tripeptidyl peptidase 1): IAGP from ClinVar PMID:10330339
- MLH3 (mutL homolog 3): EXP from CTD PMID:12702580; IAGP from ClinVar; IAGP from ClinVar PMID:11586295; 3 more
- RNASET2 (ribonuclease T2): IAGP PMID:28218421
- AIMP2 (aminoacyl tRNA synthetase complex interacting multifunctional protein 2): IAGP from ClinVar; IAGP from ClinVar PMID:21376568; IAGP from ClinVar PMID:28492532
- PPM1B (protein phosphatase, Mg2+/Mn2+ dependent 1B): IAGP from ClinVar PMID:28492532
- SMARCA4 (SWI/SNF related BAF chromatin remodeling complex subunit ATPase 4): IAGP from ClinVar PMID:25741868
- FBXO11 (F-box protein 11): IAGP from ClinVar PMID:18269114
- TGFBR1 (transforming growth factor beta receptor 1): IAGP PMID:17613544
- MSH2-OT1 (MSH2 overlapping transcript 1): IAGP from ClinVar PMID:28492532
- RPS20 (ribosomal protein S20): IAGP from ClinVar PMID:25741868
- LOC129936466: IAGP from ClinVar
- TAF1B (TATA-box binding protein associated factor, RNA polymerase I subunit B): IAGP PMID:28218421
- CYP2A7 (cytochrome P450 family 2 subfamily A member 7): IAGP from ClinVar PMID:28306719
- NUDC (nuclear distribution C, dynein complex regulator): IAGP from ClinVar PMID:11136233; IAGP from ClinVar PMID:33094510
- E2F4 (E2F transcription factor 4): IAGP PMID:28218421
- ACVR2A (activin A receptor type 2A): IAGP PMID:28218421
- MIR559 (microRNA 559): IAGP from ClinVar PMID:19098912
- KRAS (KRas proto-oncogene, GTPase): IAGP PMID:28218421

Further genes annotated to more specific terms (6):
RYR1, RB1, ATM, FHIT, PALB2, CTSA

Disease: Lynch syndrome
A syndrome that is characterized by an increased risk for colon cancer and cancers of the endometrium, ovary, stomach, small intestine, hepatobiliary tract, urinary tract, brain, and skin and has material basis in mutation of mismatch repair genes that increases the risk of many types of cancers.
Identifier: DOID:3883
Synonyms: APC-mutation negative familial colorectal cancer; familial nonpolyposis colon cancer; hereditary defective mismatch repair syndrome; hereditary non-polyposis colon cancer; hereditary nonpolyposis colon cancer; Hereditary non-polyposis colon cancer syndrome
Parent terms: is a autosomal dominant disease; is a Hereditary Neoplastic Syndromes; is a Colorectal Neoplasms; is a DNA Repair-Deficiency Disorders
Child terms with annotated genes: hereditary nonpolyposis colorectal cancer type 8 (1); Lynch syndrome 1 (10); hereditary nonpolyposis colorectal cancer type 5 (2); hereditary nonpolyposis colorectal cancer type 6 (1); hereditary nonpolyposis colorectal cancer type 2 (4); hereditary nonpolyposis colorectal cancer type 4 (3); hereditary nonpolyposis colorectal cancer type 7 (1)
